# PD233167

Organism: Homo sapiens
Source: Probes & Drugs

Targets (5):
- SMN1 (survival of motor neuron 1, telomeric): biochemical pActivity 4.85
- RAB9A (RAB9A, member RAS oncogene family): biochemical pActivity 5.65
- DYRK1A (dual specificity tyrosine phosphorylation regulated kinase 1A): biochemical pActivity 6.24
- ALDH1A1 (aldehyde dehydrogenase 1 family member A1): biochemical pActivity 4.75
- NPC1 (NPC intracellular cholesterol transporter 1): biochemical pActivity 5.55
